Set: PMC9826152-LIV-42-2442-s001.docx-3-DOWN In PtenΔ Δ Rescued Upwards In 78PtenΔ Δ
Species: Homo sapiens
Database: Enrichr library Rummagene signatures
Study: PMC9826152
Set type: gene sets mined from supplementary tables of open-access papers
Resource: https://rummagene.com/

Labelled down (31):
EXOSC4, CBX4, PLEKHG2, DHTKD1, IRS2, DUSP7, GAS1, SLC25A28, ARHGAP23, ADCY9, JUNB, SF3B5, RPS21, SIK2, FSCN1, NOTUM, UBE4B, SPEN, SLC30A3, ZFP36L1, RPL19, HIPK2, ATP5MC1, CIC, GNA12,
ZFP36L2, KDM6B, RNASEH2C, MLLT6, ANO8, THAP7
